Organism: Rattus norvegicus
Source: Gene Ontology annotations
Aspect: biological process
Evidence codes: IEP expression pattern

Genes annotated directly (1):
- Npy (neuropeptide Y): involved in, IEP PMID:19490367

GO term: short-day photoperiodism
Any process that results in a change in state or activity of an organism (in terms of movement, secretion, enzyme production, gene expression, etc.) as a result of detection of, or exposure to, a day length that falls short of a particular duration known as the 'critical day length'. The critical day length varies between species. Although the term short-day is used, most species actually respond to the duration of the night, so that the response will occur when a period of darkness exceeds the number of hours defined by 24 hours minus the critical day length.
Identifier: GO:0048572
Synonyms: long-night photoperiodism; response to long-night; response to short-day
Parent terms: is a photoperiodism
